LINC00683
Homo sapiens, Enrichr library lncHUB lncRNA Co-Expression

Set type: genes whose expression correlates most with the named gene across public RNA-seq samples
Resource: https://amp.pharm.mssm.edu/lnchub/

Genes (100):
REM2 ZNF516 KAZALD1 CLBA1 FOXJ1 SIX4 CBY1 LCA5L ZMYND10 PIERCE2 PIAS3 CAPSL PTOV1 CCDC170 HOXB2 ZNF396 PRRT3 DNAAF4 STX18 CIMAP3 ROPN1L MDK IFT22 CFAP161 IFT70B
C2orf15 PHYHD1 TEKT2 NPHP1 MSX1 ASRGL1 ZNF20 MYCBPAP ELAPOR1 IFT54 KLHDC9 DEPTOR SLC25A35 NME5 MORN2 CFAP45 WFDC2 PPIL6 RFXANK SPATA17 WDR93 M1AP CCDC160 ESR1 DYDC1
RIBC1 PGR OSCP1 PRR36 FANK1 CCNO SPEF1 CFAP206 C20orf96 CETN2 PIERCE1 ENO4 CAPS EYA2 DYNLRB2 RSPH1 CCDC157 HOXB5 NPAS3 CCDC74B CFAP99 SOX17 ELP3 TMEM9 ERICH2
UBXN10 SAMD15 SPA17 H3-3A DNAAF3 AK8 DLX6 CCDC40 LRRC46 DNAI7 CFAP53 PATZ1 NUDT17 EMID1 DNALI1 MDH1B DNAJC10 WBP1 MEIS1 ARMC3 DNAAF8 CFAP184 SRP9 HOXB6 IFT46
